NFU1 (Saccharomyces cerevisiae): relations recorded in curated interaction databases

NFU1 interacts with ACO1 (BioGRID) [PMID 27532773]; ACO2 (BioGRID) [PMID 27532773]; NAB2 (BioGRID) [PMID 19840948]; SDH2 (BioGRID) [PMID 27532773].